regulation of phospholipase activity
Homo sapiens, miEAA, miRPathDB GO Biological process mature

microRNAs (6):
hsa-miR-125a-5p hsa-miR-200b-3p hsa-miR-200c-3p hsa-miR-22-3p hsa-miR-429 hsa-miR-630
